gamma-delta t cell receptor complex
Homo sapiens, Harmonizome dataset COMPARTMENTS Text-mining Protein Localization Evidence Scores

A T cell receptor complex in which the TCR heterodimer comprises gamma and delta chains, associated with the CD3 complex; recognizes antigen directly, without a requirement for processing and presentation by an MHC protein. (Gene Ontology, GO_0042106)

Set type: cellular component
Association: protein-cellular component associations from automated text-mining of biomedical literature
Measurement: association by text-mining

Genes (103):
CD4, GNG8, TRAC, CD5, THY1, SELL, NCAM1, TRGV3, TRGV7, HLA-B, CD69, IL7, IL2, CD3D, FCER1G, CD44, NT5C, IL2RA, KLRK1, PRF1, CD19, CD8B, CD79A, KLRD1, FGF7,
NCR1, CCL25, CD3G, LCK, ITGA4, TGFB1, CD1B, CD7, PBX3, CD6, MDFI, CD320, RAG1, TIA1, MICB, ITGAL, MICA, HAUS3, HOXB3, PTPRC, CCL5, IL7R, CD48, HSPD1, HLA-C,
NOTCH1, HLA-DPB1, IL4, ERCC6, SLAMF6, HLA-E, ICAM1, FASLG, GNLY, MAGEA4, DLL1, CCL3, CD1C, SELE, GZMA, ITGA5, PBX2, FGL2, KLRC1, B2M, ITGAE, FOXP3, CD276, CD200R1, KLRC2,
CD38, RP9, IL10, FABP2, MEGF6, KIR2DL2, PHB2, HLA-A, JAK3, DLK1, CD247, MRAP, GZMB, CXCL10, PCYT1A, KIR3DL1, CD8A, KIR3DL2, CD1D, LAG3, PTEN, SLC6A6, CCR7, CLMP, NDN,
CD33, KLRB1, CD200
